# regulation of lipid localization (GO:1905952)

Organism: Mus musculus
Source: miEAA, GO Annotations mature

microRNAs (1):
mmu-miR-155-5p
